Organism: Homo sapiens
Source: Harmonizome dataset NURSA Protein Complexes
Set type: protein complex
Association: protein-protein complex associations by identification of protein in complex recovered using IP-MS
Measurement: protein complex by immuno-precipitation followed by mass spectrometry

Genes (108):
ACTB, ACTL6A, AHNAK, AKAP8, ARID2, CCDC14, CDH8, CEP170, CLCF1, COQ6, CSE1L, DCD, DDB1, DDX39A, DDX5, DSP, EEF1A1, EIF4A1, EPPK1, EPRS1, ETV6, EXOSC10, EXOSC2, EXOSC4, FLNA,
GAPDH, GOLGA4, H2AZ2, H2BC13, H4C1, HNRNPK, HSP90AB1, HSPA1A, HSPA1L, HSPA5, HSPA6, HSPA8, HSPB1, LMNA, LMO7, MKI67, MOCOS, MTREX, MYH9, MYL12B, MYL6, MZT1, MZT2B, NEDD1, NEK10,
NME7, NOLC1, NPM1, NUCLEOLIN, NUMA1, PAPOLG, PBRM1, PCBP1, PCBP2, POLDIP3, PPP1CA, PPP1CB, PRKAR2A, PRKDC, RAB37, RBBP4, RBM39, RFC4, RIF1, RMI1, RPL10A, RPL12, RPL27, RPL31, RPL7,
RPLP2, RPS13, RPS18, RPS25, RPS3, RPS4Y1, RPS8, RUVBL1, RUVBL2, SHROOM3, SIK3, SLC4A8, SMARCB1, SMARCC2, SMARCE1, SRRM2, TARDBP, TOP2A, TOP2B, TOP3A, TRIM21, TUBA1C, TUBB, TUBB4B, TUBG1,
TUBGCP2, TUBGCP3, TUBGCP4, TUBGCP6, UBC, WDR36, ZFC3H1, ZFTRAF1

Set: BL8901 (QSK)
